# otolith mineralization

Organism: Xenopus tropicalis
Source: Gene Ontology annotations
Aspect: biological process
Evidence codes: IBA biological aspect of ancestor

The precipitation of specific crystal forms of calcium carbonate with extracellular matrix proteins in the otolith organs of the vertebrate inner ear.

Genes annotated directly (2):
- otop1 (otopetrin 1): involved in, IBA
- otop1.2 (otopetrin-1 gene 2): involved in, IBA

Identifier: GO:0045299
Parent terms: is a biomineral tissue development; is a animal gross anatomical part developmental process; part of otolith development
